Gene list: compartment boundary
Species: Drosophila melanogaster
Database: FlyEnrichr library Anatomy GeneRIF Predicted zscore
Set type: genes predicted for the term from their co-expression with genes already linked to it

Genes (13):
- ara (araucan)
- ci (cubitus interruptus)
- drl (derailed)
- ds (dachsous)
- ed (echinoid)
- Egfr (Epidermal growth factor receptor)
- en (engrailed)
- goe (gone early)
- Inx2 (Innexin 2)
- Inx3 (Innexin 3)
- noc (no ocelli)
- numb (numb)
- shg (shotgun)
